Organism: Homo sapiens
Source: Enrichr library ARCHS4 TFs Coexp
Set type: genes whose expression correlates most with the named gene across public RNA-seq samples
Resource: http://amp.pharm.mssm.edu/archs4

Genes (299):
AC006994.1 AC007389.1 AC092835.2 ACSM3 ACSS1 ADA AK2 ALG10B AMD1 ANGPT1 ANKRD28 ANP32A ANP32B ARHGDIB ARHGEF6 ARMH1 ATP2A3 ATP6V0A2 ATP8B4 ATXN2L AZU1 B4GALT6 BAHCC1 BMI1 BMP2K
BRPF1 BTK C3orf80 C4orf51 CARD8 CARMIL2 CAT CBFA2T3 CBFB CCND3 CD164 CD34 CD38 CDCA7 CELF2 CERKL CGB2 CGGBP1 CH507-236L23.2 CH507-338C24.2 CHST11 CLEC11A CNOT7 CNTRL CPA3
CPT1A CTBP2P6 CTDP1 CTSG CXXC1 CYTL1 DCK DGLUCY DOCK2 DOCK8 DPY19L2 DYRK1A EAF2 EEF1G EFCAB9 EGFL7 EIF3E EIF5P1 ELF1 ELK3 ELMO1 EMB EMID1 ERCC5 ERG
ERLIN1 ESYT2 ETS2 ETV6 EWSR1 FAM117A FAM30B FAM30C FAM78A FBXW4P1 FES FLI1 FLT3 FUT4 GAB3 GAPT GATA1 GATA2 GBGT1 GCSAML GFI1 GLOD5 GNA15 GOLGA8J GOLGA8N
GOLGA8O GOLGA8Q GPBP1L1 GRAMD4 GRK2 GTF3A HAUS4 HCFC1 HHEX HNRNPA1 HNRNPD HNRNPU HOXA10 HOXA9 HSH2D IGHJ2P IKZF1 INKA1 INPP5D IQGAP2 IRAK3 IRF2BP2 ITGA4 KCNAB2 KCNH2
KIT LAIR1 LBR LDHAL6EP LEF1 LGALS9 LIMS4 LMNB1 LMO2 LPCAT2 LRRC75A LUZP6 LYL1 LYN MACROH2A1 MAN2A2 MANBA MAPK14 MAZ MBNL1 MBTD1 MCM2 MCM6 MED12 MED13L
METAP1D MFNG MIS18BP1 MLC1 MPO MPP1 MS4A3 MSRB3 MTCYBP14 MTDH MYO1G NCKAP1L NFE2 NMI NOP53 NPR3 NRIP1 NRROS NSMAF NUCB2 NUP210 NXF3 ORAI3 OSBPL8 P2RX1
P2RY8 PABPC1 PARP16 PARVG PDCD2 PDE7A PHKA1P1 PIKFYVE PIM1 PIWIL4 POLD1 POLE PPP6R1 PRAM1 PRDM9 PRKG2 PRR22 PRSS21 PRSS57 PTBP3 PTPN6 PTPN7 RAB37 RAB44 RAD1P1
RAG2 RAP1B RAVER1 RBM3 RCSD1 REPIN1 RFLNB RFX7 RGS19 RNASE2 RNASE3 RNF138 RNF220 RP1-6P5.2 RP11-252P18.1 RP11-255H23.5 RP11-420K14.2 RP11-428P16.2 RP11-797J4.1 RPL10A RPL29 RPL3 RPL4 RPL5 RPL9P8
RPS2 RPS3 RPS3A RPS4X RPS6 RREB1 RUNX1 SATB1 SCCPDH SEPTIN6 SERPINB1 SETSIP SH3TC1 SIGLEC12 SLC17A9 SLC22A16 SLC25A40 SLC2A5 SLC39A3 SLFN11 SMARCA2 SMIM24 SNRPA SNTB1 SPDYE17
SPN SPNS3 SRGN SRP72 STAG3L3 STAP1 STAT5A STING1 STT3B SUZ12 SYK TAL1 TALDO1 TAPT1 TEC TESK2 TESMIN TESPA1 TFDP1 TFEC TGFBRAP1 THOC6 TIFAB TMEM123 TMEM220
TMEM87B TOP1MT TOP2B TOPBP1 TPT1 TRBV12-3 TRMT2A TSPAN32 TTC24 TTC27 TTC7A TUBGCP6 TYK2 UBA7 UBE2J1 UNC13D USP20 USP48 VAMP8 VAV3 WRNIP1 ZFP36L2 ZKSCAN8 ZRANB2

Gene set: MYB human tf ARCHS4 coexpression
